# JUND (JunD proto-oncogene, AP-1 transcription factor subunit)

Organism: Homo sapiens
Source: ChEA3 tissue library, innate immunity
Content: genes co-expressed with the factor in samples of this tissue

Co-expressed genes (300):
VAMP2, DNMT3A, CSNK1E, NCAM1, MSI1, PCDHA4, ACVR2B, EFNA5, INPP5F, INTU, LLNLF-187D8.1, FGF12, ZNF395, RILPL1, BRF1, MTA1, UPF3A, RAPGEF4, SLC29A4, RNF215, GABBR2, NSMF, PLEKHA6, CELF4, FANK1,
RBMS3, ZNF462, GAD2, TTC19, ANKRD11, DPPA4, LSAMP, PPP2R3B, SYT14, CXCL14, CPT1C, NEGR1, NHSL1, BMPR1B, ZNF397, RPGRIP1L, TBC1D24, PIAS2, PDZD8, RNFT2, LUC7L3, SCAI, NCALD, ARHGEF10, DNASE1,
KPNA5, ZNF605, SYT5, GPR173, VLDLR, ARL4C, KLHL7, SH3BP4, ZNF667, TIAL1, NUMBL, PRPF38B, SREK1, AS3MT, TLCD2, CFAP54, TNRC6B, PSIP1, CRB1, RNF152, RUFY2, CIRBP, OSBPL6, TRMT9B, C3orf70,
ASTN2, TNRC18, TBC1D8B, CROCC, TMEM45A, USP43, PRRT2, DNAL1, GJC1, PROX1, DYNC2I1, EFHC1, SF1, ZNF445, SLC4A8, MYO18A, SLITRK5, PLEKHH3, CIZ1, GOLM2, HAPSTR1, PLCE1, ANKS1B, FAM227A, ARHGEF12,
ZSCAN30, UBE2R2, DISP2, NME7, CNKSR2, TFDP2, NFIB, ATP10B, PAAF1, CMIP, RNF150, GSDMB, GTF2IRD2B, TACC2, SYN1, SLC71A3P, PRKAR2A, SKI, KIF3B, EVI5L, IFT22, ODF2L, RIMS2, CCDC180, KCNJ6,
ORC4, ZNF677, ZSCAN18, KDM4B, TSPOAP1, CACNA1A, GABRA2, ZBTB8A, SEZ6L, C12orf76, SVOP, PTPN14, ACAP3, FBXL17, CHGB, SRGAP1, DPP6, CCDC90B, RIC3, TCF3, ULK1, SAMD1, GPC2, STX1B, SEC61A2,
LIX1, GARNL3, DNAJB2, CCDC85C, ADGRL1, PLCD3, CDH6, PRAF2, NPIPA1, SFT2D3, MATN2, NRN1, ASB3, YPEL1, SOX12, RGMA, NSMCE3, WIPF2, RIC8B, ADCY2, SLC35A3, MIPOL1, CSMD1, FSD1, CHRNA7,
BCR, AFF3, IFT81, ING5, PACS2, SLC25A36, XKR4, PDXP, TBC1D32, SRRM1, AAK1, RAB11FIP3, CDHR3, LHX9, SETD5, MAPK8IP1, ARHGAP32, TMEM8B, GRM2, TMTC3, NEUROD1, CDH8, FTO, MATCAP1, MAPK8IP3,
STXBP1, FSIP2, ING1, ALDH7A1, FBXL2, B3GALT1, GDI1, CSTPP1, ADD1, LIPG, DBN1, SCD5, ACTR3B, LTBP3, RAB40B, GPR137C, BLOC1S6, PTMS, SYTL2, ZC3H14, CACNG8, FRRS1L, SLC35E1, MLLT3, NOPCHAP1,
DMD, ATCAY, MBD5, RNF157, SAMD5, SEZ6, PLEKHH2, LRRC27, DPY19L3, PGPEP1, NTRK3, MXRA7, IFT38, SOX4, DOCK7, ZBTB8B, DRAXIN, CA14, IQCE, ZBTB18, CH17-5A7.1, MNT, SLC4A3, ZNF8, TRIM41,
MCF2L, SCHIP1, ZBTB25, DLG4, DAAM1, ADGRF5, PKD1, CRIPAK, PRR7, KCTD15, PDE4D, SLC6A17, CSMD2, GABRG3, PLCXD3, KAT6B, ALKBH5, ANK3, RFTN2, SEMA6C, PHF21A, CHD3, USP49, MAGI2, NUDCD2,
SKOR1, GABRB3, CAV2, GNAI3, RBM25, NEDD4, CCNI, SS18L1, CADPS, FOXK1, TTPAL, TCEA2, PLAG1, MARK4, KIAA1328, ATRX, PCDH15, ZC3H8, FAM133A, PRRC2B, MAB21L3, ZC3H6, EXOSC6, PTBP2, HECW1
